# syndromic X-linked intellectual disability type 10

Organism: Drosophila melanogaster
Source: Alliance of Genome Resources disease annotations
Evidence codes: IEA electronic annotation

A syndromic X-linked intellectual disability characterized by mild intellectual deficit associated with choreoathetosis and abnormal behaviour that has material basis in mutation in the HSD17B10 gene on chromosome Xp11.22.

Associated genes (1):
- scu (scully): implicated, CEC (P{TRiP.HMS02305}unspecified) PMID:35663400; CEC (P{TRiP.GL01079}unspecified) PMID:35663400 | implicated via orthology, IEA based on HSD17B10 (Hsa)

Identifier: DOID:0060810
Synonyms: 17beta-hydroxysteroid dehydrogenase type 10 deficiency; 17-Beta-Hydroxysteroid Dehydrogenase X Deficiency; 2-Methyl-3-Hydroxybutyric Aciduria; 2-Methyl-3-Hydroxybutyryl-CoA Dehydrogenase Deficiency; 3-Hydroxy-2-Methylbutyryl-CoA Dehydrogenase Deficiency; 3-Hydroxyacyl-CoA Dehydrogenase II Deficiency
Parent terms: is a syndromic X-linked intellectual disability; is a lipid metabolism disorder; is a Dyskinesias
